# negative regulation of antibacterial peptide production

Organism: Rattus norvegicus
Source: Gene Ontology annotations
Aspect: biological process
Evidence codes: IEA electronic annotation

Any process that stops, prevents, or reduces the frequency, rate, or extent of antibacterial peptide production.

Genes annotated directly (1):
- Spink5 (serine peptidase inhibitor, Kazal type 5): involved in, IEA

Identifier: GO:0002787
Synonyms: down regulation of antibacterial peptide production; down-regulation of antibacterial peptide production; downregulation of antibacterial peptide production
Parent terms: is a negative regulation of antimicrobial peptide production; is a regulation of antibacterial peptide production; is a negative regulation of defense response to bacterium
Regulates: negatively regulates antibacterial peptide production
Child terms with annotated genes: negative regulation of antibacterial peptide biosynthetic process (1)
